prolinuria
Mus musculus, Mouse Genome Informatics, Mammalian Phenotype annotations of single-gene genotypes

excretion of excessive amounts of proline in the urine

Identifier: MP:0020404
Synonyms: increased urine proline level
Parent terms: is a aminoaciduria; is a increased proline level

Genes whose perturbation gives this phenotype (1):
- Whamm (WAS protein homolog associated with actin, golgi membranes and microtubules): Whamm<tm1b(KOMP)Wtsi>/Whamm<tm1b(KOMP)Wtsi> PMID:38598293
